DNA recombinase assembly (GO:0000730)
Saccharomyces cerevisiae, YeastEnrichr library GO Biological Process 2018

Set type: genes annotated to a Gene Ontology biological process

Genes (10):
- PSY3 (Psy3p)
- RAD57 (putative DNA-dependent ATPase RAD57)
- SHU1 (Shu1p)
- DMC1 (recombinase DMC1)
- RAD51 (recombinase RAD51)
- RAD52 (recombinase RAD52)
- RAD55 (putative DNA-dependent ATPase RAD55)
- SAE3 (Sae3p)
- CSM2 (Csm2p)
- SHU2 (Shu2p)
